Organism: Rattus norvegicus
Source: Alliance of Genome Resources disease annotations
Evidence codes: IEA electronic annotation; IEP expression pattern

Associated genes (18):
- Mthfr (methylenetetrahydrofolate reductase): implicated via orthology, IEA based on MTHFR (Hsa)
- Mmp2 (matrix metallopeptidase 2): implicated via orthology, IEA based on MMP2 (Hsa)
- Aqp4 (aquaporin 4): marker, IEP PMID:21487926
- F2 (coagulation factor II, thrombin): implicated via orthology, IEA based on F2 (Hsa)
- Aqp1 (aquaporin 1): marker, IEP PMID:21487926
- Crp (C-reactive protein): marker via orthology, IEA based on CRP (Hsa)
- Serpine1 (serpin family E member 1): marker via orthology, IEA based on SERPINE1 (Hsa)
- Il1b (interleukin 1 beta): marker, IEP PMID:21487926
- Fgf2 (fibroblast growth factor 2): marker, IEP PMID:10342378
- Itga2 (integrin subunit alpha 2): implicated via orthology, IEA based on ITGA2 (Hsa)
- F5 (coagulation factor V): implicated via orthology, IEA based on F5 (Hsa)
- Pon1 (paraoxonase 1): implicated via orthology, IEA based on PON1 (Hsa) | marker via orthology, IEA based on PON1 (Hsa)
- Nrp1 (neuropilin 1): implicated via orthology, IEA based on Nrp1 (Mmu)
- Vegfa (vascular endothelial growth factor A): marker, IEP PMID:21487926
- Kcnj10 (potassium inwardly-rectifying channel, subfamily J, member 10): marker, IEP PMID:21487926
- Serpinf1 (serpin family F member 1): marker via orthology, IEA based on SERPINF1 (Hsa)
- Vegfb (vascular endothelial growth factor B): marker, IEP PMID:21487926
- Il6 (interleukin 6): marker, IEP PMID:21487926

Further genes annotated to more specific terms (1):
Proc

Disease: retinal vein occlusion
Blockage of the RETINAL VEIN. Those at high risk for this condition include patients with HYPERTENSION; DIABETES MELLITUS; ATHEROSCLEROSIS; and other CARDIOVASCULAR DISEASES.
Identifier: DOID:1727
Synonyms: occlusion of retinal vein; retinal vein occlusions; retinal vein thrombosis; RVO; thrombosis of retinal vein
Parent terms: is a retinal vascular occlusion; is a Venous Thrombosis
Child terms with annotated genes: venous tributary occlusion of retina (2); central retinal vein occlusion (2)
